Macadamia integrifolia: curated Gene Ontology annotations
Source: UniProt-GOA
Evidence codes: EXP inferred from experiment; IDA direct assay; ISS sequence or structural similarity; NAS non-traceable author statement

IgE binding (molecular function, GO:0019863)
- C0HLR7 (Legumin-like protein Mac i 2): enables, IDA PMID:34525424
- AMP2-2 (Vicilin-like antimicrobial peptides 2-2): enables, IDA PMID:34525424
- AMP2-3 (Vicilin-like antimicrobial peptides 2-3): enables, IDA PMID:34525424
- Mac_nsLTP (Non-specific lipid-transfer protein): enables, IDA PMID:34525424

nutrient reservoir activity (molecular function, GO:0045735)
- AMP2-3: enables, NAS PMID:10571855

defense response to fungus (biological process, GO:0050832)
- AMP2-2: involved in, ISS
- AMP2-1 (Vicilin-like antimicrobial peptides 2-1): involved in, ISS
- AMP2-3: involved in, IDA PMID:10571855

extracellular region (cellular component, GO:0005576)
- AMP2-3: located in, EXP PMID:10571855

extraorganismal space (cellular component, GO:0043245)
- AMP2-3: located in, NAS PMID:10571855
